adenylate cyclase-inhibiting G protein-coupled glutamate receptor signaling pathway
Caenorhabditis elegans, Gene Ontology annotations

An adenylate cyclase-inhibiting G protein-coupled receptor signaling pathway initiated by glutamate binding to its receptor, and ending with the regulation of a downstream cellular process.

Identifier: GO:0007196
Synonyms: adenylate cyclase-inhibiting G-protein coupled glutamate receptor signaling pathway; inhibition of adenylate cyclase activity by metabotropic glutamate receptor signaling pathway; inhibition of adenylate cyclase activity by metabotropic glutamate receptor signalling pathway; metabotropic glutamate receptor, adenylate cyclase inhibiting pathway; metabotropic glutamate receptor, adenylyl cyclase inhibiting pathway
Parent terms: is a adenylate cyclase-inhibiting G protein-coupled receptor signaling pathway; is a G protein-coupled glutamate receptor signaling pathway
Aspect: biological process
Evidence codes: IEA electronic annotation

Genes annotated directly: involved in, IEA (5):
- C30A5.10 (uncharacterized protein)
- F35H10.10 (G-protein coupled receptors family 3 profile domain-containing protein)
- mgl-1 (G-protein coupled receptors family 3 profile domain-containing protein;putative metabotropic glutamate receptor mgl-1)
- mgl-2 (G-protein coupled receptors family 3 profile domain-containing protein)
- mgl-3 (G-protein coupled receptors family 3 profile domain-containing protein)
